Gene set: Primary immunodeficiency disease
Species: Homo sapiens
Database: Enrichr library Jensen DISEASES
Set type: genes associated with a disease
Resource: http://diseases.jensenlab.org/

Genes (9):
- CLEC16A (C-type lectin domain containing 16A)
- DGKZ (diacylglycerol kinase zeta)
- FAS (Fas cell surface death receptor)
- HLA-DQA1 (major histocompatibility complex, class II, DQ alpha 1)
- HLA-DRB1 (major histocompatibility complex, class II, DR beta 1)
- LINGO2 (leucine rich repeat and Ig domain containing 2)
- SEM1 (SEM1 26S proteasome subunit)
- SIPA1L2 (signal induced proliferation associated 1 like 2)
- SUCNR1 (succinate receptor 1)
